Relations of Homo sapiens CDKL5 in MSigDB transcription factor motif sets, through Pathway Commons

CDKL5 has its expression controlled by ALX1; AR; CEBPA; CEBPB; CEBPG; ESR1; ESRRA; FOXM1; FOXO4; HLF; HNF1A; HNF4A; LHX3; MAX; MEF2A; MIF; MYC; NR3C1; PITX2; POU2F1; POU3F2; REPIN1; SF1; SP1; STAT6.
CDKL5 has its expression controlled by TRAF4; VSX1; YY1; ZEB1.